presumptive atrium primitive heart tube
Danio rerio, ZFIN single-gene phenotypes, by affected structure or process

Multi-tissue structure that is part of the primitive heart tube and will become the cardiac atrium.

Identifier: ZFA:0001721
Parent terms: is a anatomical entity; is a multi-tissue structure; part of primitive heart tube
Aspect: zebrafish anatomy

Genes whose perturbation gives this phenotype (2):
- atf3 (activating transcription factor 3): (increased amount) atf3<zf3482/zf3482> ZDB-PUB-200606-7
- hoxb5b (homeobox B5b): (cardiac muscle myoblast increased amount) WT + MO1-hoxb5b ZDB-PUB-081218-24
